Chryseobacterium sp. P1-3: curated Gene Ontology annotations
Source: UniProt-GOA
Evidence codes: IPI physical interaction; TAS traceable author statement

identical protein binding (molecular function, GO:0042802)
- HX13_20290 (Potassium channel HX13_20290): enables, IPI with UniProtKB:A0A086F3E3 PMID:28723891

potassium ion leak channel activity (molecular function, GO:0022841)
- HX13_20290: enables, TAS PMID:26317472

potassium ion transmembrane transport (biological process, GO:0071805)
- HX13_20290: involved in, TAS PMID:26317472
